Organism: Aspergillus nidulans FGSC A4
Source: Gene Ontology annotations
Aspect: biological process
Evidence codes: IBA biological aspect of ancestor

Genes annotated directly (1):
- ANIA_06490 (purine-nucleoside phosphorylase): involved in, IBA

GO term: deoxyguanosine catabolic process
The chemical reactions and pathways resulting in the breakdown of deoxyguanosine, a nucleoside consisting of the base guanine and the sugar deoxyribose.
Identifier: GO:0006161
Synonyms: deoxyguanosine breakdown; deoxyguanosine catabolism; deoxyguanosine degradation
Parent terms: is a 2'-deoxyribonucleoside catabolic process; is a purine deoxyribonucleoside catabolic process
